# otic vesicle formation

Organism: Xenopus laevis
Source: Gene Ontology annotations
Aspect: biological process
Evidence codes: IMP mutant phenotype

The process resulting in the transition of the otic placode into the otic vesicle, a transient embryonic structure formed during development of the vertebrate inner ear.

Genes annotated directly (3):
- six1.L (SIX homeobox 1 L homeolog): acts upstream of or within, IMP PMID:30529252
- irx1.L (iroquois homeobox 1 L homeolog): acts upstream of or within, IMP PMID:30529252
- sobp.L (sine oculis binding protein homolog L homeolog): acts upstream of or within, IMP (part of cranial skeletal system development) PMID:34414417

Further genes annotated to more specific terms (2):
- sox9.L (SRY-box 9 L homeolog)
- sox9.S (SRY-box 9 S homeolog)

Identifier: GO:0030916
Synonyms: otocyst biosynthesis; otocyst formation
Parent terms: is a epithelial tube formation; part of otic vesicle morphogenesis
Child terms with annotated genes: otic placode formation (2)
